brittle cornea syndrome 1
Mus musculus, Alliance of Genome Resources disease annotations

An Ehlers-Danlos syndrome that is characterized by blue sclerae, corneal rupture after minor trauma, keratoconus or keratoglobus, hyperelasticity of the skin, and hypermobility of the joints and has material basis in homozygous mutation in the ZNF469 gene on chromosome 16q24.

Identifier: DOID:14775
Synonyms: BCS1; CORNEAL FRAGILITY KERATOGLOBUS, BLUE SCLERAE AND JOINT HYPERMOBILITY; Corneal fragility, keratoglobus, blue sclerae, joint hyperextensibility; dysgenesis mesodermalis corneae et sclerae; EDS6B; Ehlers-Danlos syndrome 6B
Parent terms: is a autosomal recessive disease; is a Brittle Cornea Syndrome
Evidence codes: IEA electronic annotation; TAS traceable author statement

Associated genes (1):
- Zfp469 (zinc finger protein 469): implicated, TAS (Zfp469<em1Chms>) PMID:34368841 | implicated via orthology, IEA based on ZNF469 (Hsa)
